GOBP_NEGATIVE_REGULATION_OF_NEUROTRANSMITTER_SECRETION
Homo sapiens, MSigDB 2026.2.Hs, GO biological process

negative regulation of neurotransmitter secretion

Exact source: GO:0046929

Members (7):
- GGCX (gamma-glutamyl carboxylase)
- GNAO1 (G protein subunit alpha o1)
- PNKD (PNKD metallo-beta-lactamase domain containing)
- PRKN (parkin RBR E3 ubiquitin protein ligase)
- SLC30A1 (solute carrier family 30 member 1)
- SYT1 (synaptotagmin 1)
- SYT11 (synaptotagmin 11)
